Increased Anti-Single Stranded DNA Antibody Level MP:0004771
Mus musculus, Enrichr library MGI Mammalian Phenotype Level 4 2024

Set type: genes associated with a phenotype
Resource: http://www.informatics.jax.org/

Genes (17):
- Tlr7 (toll-like receptor 7)
- HLA-DQB1
- Cd72 (CD72 antigen)
- Il6st (interleukin 6 signal transducer)
- Ikzf3 (IKAROS family zinc finger 3)
- Scarf1 (scavenger receptor class F, member 1)
- Fas (Fas cell surface death receptor)
- Gadd45a (growth arrest and DNA-damage-inducible 45 alpha)
- Was (Wiskott-Aldrich syndrome)
- Cd276 (CD276 antigen)
- Cyp19a1 (cytochrome P450, family 19, subfamily a, polypeptide 1)
- Cdkn1a (cyclin dependent kinase inhibitor 1A)
- Cd79a (CD79A antigen (immunoglobulin-associated alpha))
- Ro60 (Ro60, Y RNA binding protein)
- Thbs1 (thrombospondin 1)
- Bcl2l11 (BCL2 like 11)
- C4a (complement C4A)
